Enterocyte progenitor cell, Small intestine
Homo sapiens, CellMarker 2.0

Papers: Tracing the temporal-spatial transcriptome landscapes of the human fetal digestive tract using single-cell RNA-sequencing. Nature cell biology 2018 (PMID 29802404)
Tissue: Small intestine
Condition: normal

Marker genes (145):
- AADAC (arylacetamide deacetylase): single-cell sequencing (PMID 29802404)
- ABCC2 (ATP binding cassette subfamily C member 2): single-cell sequencing (PMID 29802404)
- ABRACL (ABRA C-terminal like): single-cell sequencing (PMID 29802404)
- ACP5 (acid phosphatase 5, tartrate resistant): single-cell sequencing (PMID 29802404)
- ADH1C (alcohol dehydrogenase 1C (class I), gamma polypeptide): single-cell sequencing (PMID 29802404)
- AFP (alpha fetoprotein): single-cell sequencing (PMID 29802404)
- AGT (angiotensinogen): single-cell sequencing (PMID 29802404)
- ALDOB (aldolase, fructose-bisphosphate B): single-cell sequencing (PMID 29802404)
- ALPI (alkaline phosphatase, intestinal): single-cell sequencing (PMID 29802404)
- ANXA4 (annexin A4): single-cell sequencing (PMID 29802404)
- AOC1 (amine oxidase copper containing 1): single-cell sequencing (PMID 29802404)
- APOA1 (apolipoprotein A1): single-cell sequencing (PMID 29802404)
- APOA4 (apolipoprotein A4): single-cell sequencing (PMID 29802404)
- APOB (apolipoprotein B): single-cell sequencing (PMID 29802404)
- APOC3 (apolipoprotein C3): single-cell sequencing (PMID 29802404)
- AQP1 (aquaporin 1 (Colton blood group)): single-cell sequencing (PMID 29802404)
- ASAH1 (N-acylsphingosine amidohydrolase 1): single-cell sequencing (PMID 29802404)
- ATP1B3 (ATPase Na+/K+ transporting subunit beta 3): single-cell sequencing (PMID 29802404)
- ATP2A1 (ATPase sarcoplasmic/endoplasmic reticulum Ca2+ transporting 1): single-cell sequencing (PMID 29802404)
- BOP1 (BOP1 ribosomal biogenesis factor): single-cell sequencing (PMID 29802404)
- C11orf86 (chromosome 11 open reading frame 86): single-cell sequencing (PMID 29802404)
- C17orf78 (chromosome 17 open reading frame 78): single-cell sequencing (PMID 29802404)
- C8G (complement C8 gamma chain): single-cell sequencing (PMID 29802404)
- CA3 (carbonic anhydrase 3): single-cell sequencing (PMID 29802404)
- CAMKV (CaM kinase like vesicle associated): single-cell sequencing (PMID 29802404)
- CASC2 (cancer susceptibility 2): single-cell sequencing (PMID 29802404)
- CCL25 (C-C motif chemokine ligand 25): single-cell sequencing (PMID 29802404)
- CD24 (CD24 molecule): single-cell sequencing (PMID 29802404)
- CDK5 (cyclin dependent kinase 5): single-cell sequencing (PMID 29802404)
- CELP (carboxyl ester lipase pseudogene): single-cell sequencing (PMID 29802404)
- CFB (complement factor B): single-cell sequencing (PMID 29802404)
- CFI (complement factor I): single-cell sequencing (PMID 29802404)
- CHCHD10 (coiled-coil-helix-coiled-coil-helix domain containing 10): single-cell sequencing (PMID 29802404)
- CHST13 (carbohydrate sulfotransferase 13): single-cell sequencing (PMID 29802404)
- CNKSR1 (connector enhancer of kinase suppressor of Ras 1): single-cell sequencing (PMID 29802404)
- COMMD1 (copper metabolism domain containing 1): single-cell sequencing (PMID 29802404)
- CTSA (cathepsin A): single-cell sequencing (PMID 29802404)
- CYP2J2 (cytochrome P450 family 2 subfamily J member 2): single-cell sequencing (PMID 29802404)
- DAB1 (DAB adaptor protein 1): single-cell sequencing (PMID 29802404)
- DDC (dopa decarboxylase): single-cell sequencing (PMID 29802404)
- DMBT1 (deleted in malignant brain tumors 1): single-cell sequencing (PMID 29802404)
- DNAJC14 (DnaJ heat shock protein family (Hsp40) member C14): single-cell sequencing (PMID 29802404)
- DOK7 (docking protein 7): single-cell sequencing (PMID 29802404)
- DPEP1 (dipeptidase 1): single-cell sequencing (PMID 29802404)
- DPP4 (dipeptidyl peptidase 4): single-cell sequencing (PMID 29802404)
- DRG2 (developmentally regulated GTP binding protein 2): single-cell sequencing (PMID 29802404)
- DUS3L (dihydrouridine synthase 3 like): single-cell sequencing (PMID 29802404)
- EMB (embigin): single-cell sequencing (PMID 29802404)
- ENPP4 (ectonucleotide pyrophosphatase/phosphodiesterase 4): single-cell sequencing (PMID 29802404)
- ENPP7 (ectonucleotide pyrophosphatase/phosphodiesterase 7): single-cell sequencing (PMID 29802404)
- ETNK2 (ethanolamine kinase 2): single-cell sequencing (PMID 29802404)
- FABP2 (fatty acid binding protein 2): single-cell sequencing (PMID 29802404)
- FAH (fumarylacetoacetate hydrolase): single-cell sequencing (PMID 29802404)
- FAM110C (family with sequence similarity 110 member C): single-cell sequencing (PMID 29802404)
- FBP1 (fructose-bisphosphatase 1): single-cell sequencing (PMID 29802404)
- FBXO2 (F-box protein 2): single-cell sequencing (PMID 29802404)
- FCSK (fucose kinase): reported as FUK; single-cell sequencing (PMID 29802404)
- G0S2 (G0/G1 switch 2): single-cell sequencing (PMID 29802404)
- GCHFR (GTP cyclohydrolase I feedback regulator): single-cell sequencing (PMID 29802404)
- GCNT1 (glucosaminyl (N-acetyl) transferase 1): single-cell sequencing (PMID 29802404)
- GJB1 (gap junction protein beta 1): single-cell sequencing (PMID 29802404)
- GLRX (glutaredoxin): single-cell sequencing (PMID 29802404)
- GOLT1A (golgi transport 1A): single-cell sequencing (PMID 29802404)
- GSTA1 (glutathione S-transferase alpha 1): single-cell sequencing (PMID 29802404)
- GSTA2 (glutathione S-transferase alpha 2): single-cell sequencing (PMID 29802404)
- HDDC3 (HD domain containing 3): single-cell sequencing (PMID 29802404)
- HHLA2 (HHLA2 member of B7 family): single-cell sequencing (PMID 29802404)
- IFI30 (IFI30 lysosomal thiol reductase): single-cell sequencing (PMID 29802404)
- IL22RA1 (interleukin 22 receptor subunit alpha 1): single-cell sequencing (PMID 29802404)
- IL32 (interleukin 32): single-cell sequencing (PMID 29802404)
- KEL (Kell metallo-endopeptidase (Kell blood group)): single-cell sequencing (PMID 29802404)
- KIF26B (kinesin family member 26B): single-cell sequencing (PMID 29802404)
- MAMDC4 (MAM domain containing 4): single-cell sequencing (PMID 29802404)
- MATN1-AS1 (MATN1 antisense RNA 1): single-cell sequencing (PMID 29802404)
- MEP1A (meprin A subunit alpha): single-cell sequencing (PMID 29802404)
- MFSD2A (MFSD2 lysolipid transporter A, lysophospholipid): single-cell sequencing (PMID 29802404)
- MGST1 (microsomal glutathione S-transferase 1): single-cell sequencing (PMID 29802404)
- MS4A8 (membrane spanning 4-domains A8): single-cell sequencing (PMID 29802404)
- MST1 (macrophage stimulating 1): single-cell sequencing (PMID 29802404)
- MUC13 (mucin 13, cell surface associated): single-cell sequencing (PMID 29802404)
- MYO1A (myosin IA): single-cell sequencing (PMID 29802404)
- MYORG (myogenesis regulating glycosidase): reported as KIAA1161; single-cell sequencing (PMID 29802404)
- NAGS (N-acetylglutamate synthase): single-cell sequencing (PMID 29802404)
- NPL (N-acetylneuraminate pyruvate lyase): single-cell sequencing (PMID 29802404)
- NR0B2 (nuclear receptor subfamily 0 group B member 2): single-cell sequencing (PMID 29802404)
- NR5A2 (nuclear receptor subfamily 5 group A member 2): single-cell sequencing (PMID 29802404)
- OCIAD2 (OCIA domain containing 2): single-cell sequencing (PMID 29802404)
- OSGIN1 (oxidative stress induced growth inhibitor 1): single-cell sequencing (PMID 29802404)
- PCYOX1L (prenylcysteine oxidase 1 like): single-cell sequencing (PMID 29802404)
- PEX14 (peroxisomal biogenesis factor 14): single-cell sequencing (PMID 29802404)
- PIGH (phosphatidylinositol glycan anchor biosynthesis class H): single-cell sequencing (PMID 29802404)
- PLAGL2 (PLAG1 like zinc finger 2): single-cell sequencing (PMID 29802404)
- PLEK2 (pleckstrin 2): single-cell sequencing (PMID 29802404)
- PNCK (pregnancy up-regulated nonubiquitous CaM kinase): single-cell sequencing (PMID 29802404)
- PNP (purine nucleoside phosphorylase): single-cell sequencing (PMID 29802404)
- POF1B (POF1B actin binding protein): single-cell sequencing (PMID 29802404)
- PON2 (paraoxonase 2): single-cell sequencing (PMID 29802404)
- PRR15 (proline rich 15): single-cell sequencing (PMID 29802404)
- PRR15L (proline rich 15 like): single-cell sequencing (PMID 29802404)
- PRSS3 (serine protease 3): single-cell sequencing (PMID 29802404)
- RAB25 (RAB25, member RAS oncogene family): single-cell sequencing (PMID 29802404)
- RARRES1 (retinoic acid receptor responder 1): single-cell sequencing (PMID 29802404)
- RBP2 (retinol binding protein 2): single-cell sequencing (PMID 29802404)
- RBP4 (retinol binding protein 4): single-cell sequencing (PMID 29802404)
- RGN (regucalcin): single-cell sequencing (PMID 29802404)
- RNASE6 (ribonuclease A family member 6): single-cell sequencing (PMID 29802404)
- RNF128 (ring finger protein 128): single-cell sequencing (PMID 29802404)
- RNF186 (ring finger protein 186): single-cell sequencing (PMID 29802404)
- S100A9 (S100 calcium binding protein A9): single-cell sequencing (PMID 29802404)
- S100G (S100 calcium binding protein G): single-cell sequencing (PMID 29802404)
- SCARNA2 (small Cajal body-specific RNA 2): single-cell sequencing (PMID 29802404)
- SEC11C (SEC11 homolog C, signal peptidase complex subunit): single-cell sequencing (PMID 29802404)
- SERPINA4 (serpin family A member 4): single-cell sequencing (PMID 29802404)
- SLC2A1 (solute carrier family 2 member 1): single-cell sequencing (PMID 29802404)
- SLC34A3 (solute carrier family 34 member 3): single-cell sequencing (PMID 29802404)
- SLC35A4 (solute carrier family 35 member A4): single-cell sequencing (PMID 29802404)
- SLC35H1 (solute carrier family 35 member H1): single-cell sequencing (PMID 29802404)
- SLC46A3 (solute carrier family 46 member 3): single-cell sequencing (PMID 29802404)
- SLC51B (SLC51 subunit beta): single-cell sequencing (PMID 29802404)
- SLC5A9 (solute carrier family 5 member 9): single-cell sequencing (PMID 29802404)
- SLC6A19 (solute carrier family 6 member 19): single-cell sequencing (PMID 29802404)
- SLC7A7 (solute carrier family 7 member 7): single-cell sequencing (PMID 29802404)
- SLC9A3-OT1 (SLC9A3 3' UTR overlapping transcript 1): single-cell sequencing (PMID 29802404)
- SMIM1 (small integral membrane protein 1 (Vel blood group)): single-cell sequencing (PMID 29802404)
- SMIM24 (small integral membrane protein 24): single-cell sequencing (PMID 29802404)
- ST20 (suppressor of tumorigenicity 20): single-cell sequencing (PMID 29802404)
- STARD13-AS (STARD13 antisense RNA): single-cell sequencing (PMID 29802404)
- STARD5 (StAR related lipid transfer domain containing 5): single-cell sequencing (PMID 29802404)
- SULT1B1 (sulfotransferase family 1B member 1): single-cell sequencing (PMID 29802404)
- TATDN1 (TatD DNase domain containing 1): single-cell sequencing (PMID 29802404)
- TGM2 (transglutaminase 2): single-cell sequencing (PMID 29802404)
- TM4SF20 (transmembrane 4 L six family member 20): single-cell sequencing (PMID 29802404)
- TMEM144 (transmembrane protein 144): single-cell sequencing (PMID 29802404)
- TMEM86B (transmembrane protein 86B): single-cell sequencing (PMID 29802404)
- TMT1B (thiol methyltransferase 1B): single-cell sequencing (PMID 29802404)
- TREH (trehalase): single-cell sequencing (PMID 29802404)
- TSPAN13 (tetraspanin 13): single-cell sequencing (PMID 29802404)
- TSPAN8 (tetraspanin 8): single-cell sequencing (PMID 29802404)
- TTR (transthyretin): single-cell sequencing (PMID 29802404)
- UGT3A1 (UDP glycosyltransferase family 3 member A1): single-cell sequencing (PMID 29802404)
- VPS26B (VPS26 retromer complex component B): single-cell sequencing (PMID 29802404)
- VTN (vitronectin): single-cell sequencing (PMID 29802404)
- XPNPEP2 (X-prolyl aminopeptidase 2): single-cell sequencing (PMID 29802404)
- ZDHHC12 (zDHHC palmitoyltransferase 12): single-cell sequencing (PMID 29802404)
- ZNF586 (zinc finger protein 586): single-cell sequencing (PMID 29802404)
